Decreased Palatine Bone Horizontal Plate Size MP:0009895
Mus musculus, Enrichr library MGI Mammalian Phenotype Level 4 2024

Set type: genes associated with a phenotype
Resource: http://www.informatics.jax.org/

Genes (10):
- Arid5b (AT-rich interaction domain 5B)
- Csrnp1 (cysteine-serine-rich nuclear protein 1)
- Eya1 (EYA transcriptional coactivator and phosphatase 1)
- Rspo2 (R-spondin 2)
- Schip1 (schwannomin interacting protein 1)
- Sgpl1 (sphingosine phosphate lyase 1)
- Tbx22 (T-box 22)
- Tiparp (TCDD-inducible poly(ADP-ribose) polymerase)
- Wdr19 (WD repeat domain 19)
- ZNF234
